visual system (part 2 of 4)
Xenopus laevis, Alliance of Genome Resources curated wild-type expression

The sensory system used for sight.

Identifier: XAO:0003198
Parent terms: is a sensory system

Genes expressed here, continued:
- neb.L: (NF stage 15 to 43, RNA in situ) PMID:12729758
- chd1.L: (NF stage 29 and 30, RNA in situ) PMID:32918369; (NF stage 33 and 34 to 35/36, RNA in situ) PMID:32918369; 2 more
- c5.L: (NF stage 29 and 30, RNA in situ) PMID:15763213
- arr3.L: (NF stage 41, RNA in situ) PMID:23874955; (NF stage 42, RNA in situ) PMID:28427856; 1 more
- gata6.L: (NF stage 35 and 36, RNA in situ) PMID:27320915
- hoxb3.S: (NF stage 25, RNA in situ) PMID:7813770
- eps15l1.S: (NF stage 35 and 36, RNA in situ) PMID:22724065
- rtn3.L: (NF stage 29 and 30, RNA in situ) PMID:15765506; (NF stage 32, RNA in situ) PMID:22196400; 6 more
- ddit4.S: (NF stage 29 and 30 to 35/36, RNA in situ) PMID:15614765
- etv2.L: (NF stage 33 and 34 to 37/38, RNA in situ) PMID:21069823; (NF stage 26, RNA in situ) PMID:21069823
- bmal2.L: (NF stage 23, RNA in situ) PMID:12204251; (NF stage 17 to 22, RNA in situ) PMID:12204251
- shroom2.L: (NF stage 29 and 30, RNA in situ) PMID:19384856; (NF stage 21, RNA in situ) PMID:19384856; 3 more
- ccna2.L (cyclin A2 L homeolog): (NF stage 15, RNA in situ) PMID:12711547; (NF stage 20, RNA in situ) PMID:12711547; 4 more
- eef1a2.L: (NF stage 25 to 33/34, RNA in situ) PMID:9375795; (NF stage 27, RNA in situ) PMID:9375795
- igfbpl1.L: (NF stage 39, RNA in situ) PMID:16894599; (NF stage 40 to 41, RNA in situ) PMID:16894599; 3 more
- dlx3.S: (NF stage 13 to 14, RNA in situ) PMID:15223346
- suz12.S: (NF stage 24, RNA in situ) PMID:19877271; (NF stage 33 and 34, RNA in situ) PMID:19877271; 6 more
- popdc1.L: (NF stage 19, RNA in situ) PMID:16407138; (NF stage 35 and 36, RNA in situ) PMID:16407138
- enpp2.L: (NF stage 21, RNA in situ) PMID:19598106; (NF stage 32, RNA in situ) PMID:19598106; 1 more
- znf326.S: (NF stage 17 to 23, RNA in situ) PMID:12204251; (NF stage 24, RNA in situ) PMID:12204251
- fth1.S: (NF stage 32, RNA in situ) PMID:21084603
- nkx3-2.S: (NF stage 37 and 38 to 43, RNA in situ) PMID:17089409
- dll1.L: (NF stage 29 and 30, RNA in situ) PMID:9831640; (NF stage 29 and 30, RNA in situ) PMID:10535314; 13 more
- gpat4.L: (NF stage 33 and 34, RNA in situ) PMID:22564474; (NF stage 19, RNA in situ) PMID:22564474; 2 more
- nlk.L: (NF stage 35 and 36, RNA in situ) PMID:12047350; (NF stage 29 and 30, RNA in situ) PMID:12047350
- lrrn1.L: (NF stage 33 and 34, RNA in situ) PMID:9852961; (NF stage 28, RNA in situ) PMID:15893974
- sin3a.S: (NF stage 45, RNA in situ) PMID:11128570
- s1pr1.L: (NF stage 41, RNA in situ) PMID:20712001
- srsf3.S (serine/arginine-rich splicing factor 3 S homeolog): (NF stage 20, RNA in situ) PMID:18521943
- hes5.2.L (hairy and enhancer of split 5, gene 2 L homeolog): (NF stage 40, RNA in situ) PMID:9698439
- lmnb3.L: (NF stage 33 and 34, RNA in situ) PMID:29158442
- wwtr1.L: (NF stage 40, RNA in situ) PMID:26393999
- enah.L: (NF stage 35 and 36, RNA in situ) PMID:15778995
- fbrsl1.L: (NF stage 31, RNA in situ) PMID:32424618
- snai1.S: (NF stage 23, RNA in situ) PMID:17089409; (NF stage 29 and 30, RNA in situ) PMID:17089409
- ptp4a3.L: (NF stage 33 and 34, RNA in situ) PMID:24376839
- fgf10.S: (NF stage 33 and 34 to 35/36, RNA in situ) PMID:25156440
- taf9b.S (TATA-box binding protein associated factor 9b S homeolog): (NF stage 33 and 34, RNA in situ) PMID:19681139
- lmnb1.L: (NF stage 40 to 45, RNA in situ) PMID:22341447
- trib2.S: (NF stage 26, RNA in situ) PMID:15328008; (NF stage 22, RNA in situ) PMID:15328008
- rnmt.L: (NF stage 21, RNA in situ) PMID:27002806; (NF stage 35 and 36, RNA in situ) PMID:27002806; 4 more
- six4.S: (NF stage 13 to 14, RNA in situ) PMID:15223346; (NF stage 26 to 27, RNA in situ) PMID:11231090
- shh.L: (NF stage 42, RNA in situ) PMID:12620982; (NF stage 32, RNA in situ) PMID:25156440; 2 more
- rbp1.L: (NF stage 66, RNA in situ) PMID:20506167; (NF stage 29 and 30, RNA in situ) PMID:28663132
- pou4f4.S: (NF stage 35 and 36, RNA in situ) PMID:11401395; (NF stage 35 and 36, RNA in situ) PMID:24072710; 5 more
- tmem97.L: (NF stage 26 to 32, RNA in situ) PMID:28634230
- wt1.S: (NF stage 27, RNA in situ) PMID:11923205
- prph.L (peripherin L homeolog): (NF stage 28, RNA in situ) PMID:21529371; (NF stage 33 and 34 to 35/36, RNA in situ) PMID:10870090; 2 more
- nppc.L: (NF stage 32, RNA in situ) PMID:37162198
- tacc3.L: (NF stage 33 and 34, RNA in situ) PMID:27559128; (NF stage 25 to 35/36, RNA in situ) PMID:31031646; 3 more
- tmem187.S: (NF stage 15, RNA in situ) PMID:12112470; (NF stage 15 to 32, RNA in situ) PMID:12112470; 1 more
- ptch2.L: (NF stage 41, RNA in situ) PMID:12620982
- krt70.S: (NF stage 37 and 38, RNA in situ) PMID:21069826
- lhx2.S: (NF stage 25, RNA in situ) PMID:19161224; (NF stage 25, RNA in situ) PMID:16470628; 15 more
- snd1.S: (NF stage 26 to 32, RNA in situ) PMID:28634230
- elp3.L: (NF stage 26, RNA in situ) PMID:27189455
- sema3f.L: (NF stage 28, RNA in situ) PMID:31813957
- mcrs1.L: (NF stage 28, RNA in situ) PMID:21089078
- kmt5b.L: (NF stage 33 and 34, RNA in situ) PMID:23382689; (NF stage 17, RNA in situ) PMID:23382689; 3 more
- tspan5.L: (NF stage 37 and 38, RNA in situ) PMID:22940433; (NF stage 33 and 34, RNA in situ) PMID:22940433
- shank1.L: (NF stage 35 and 36, RNA in situ) PMID:21445960
- smad6.L (SMAD family member 6 L homeolog): (NF stage 1 to 35/36, RNA in situ) PMID:9734784; (NF stage 29 and 30, RNA in situ) PMID:9734784; 1 more
- ascl2.S: (NF stage 17, RNA in situ) PMID:8275858; (NF stage 28, RNA in situ) PMID:8275858
- gdnf.L: (NF stage 33 and 34, RNA in situ) PMID:17049928; (NF stage 24, RNA in situ) PMID:17049928; 2 more
- stat3.2.L: (NF stage 26 to 32, RNA in situ) PMID:28634230
- crygn.L: (NF stage 33 and 34, RNA in situ) PMID:19681139
- sox4.L (SRY-box 4 L homeolog): (NF stage 24, RNA in situ) PMID:23874955; (NF stage 31, RNA in situ) PMID:23874955; 7 more
- snai2.L: (NF stage 22 to 24, RNA in situ) PMID:8305705; (NF stage 27, RNA in situ) PMID:20692252
- ccnf.L: (NF stage 26, RNA in situ) PMID:26327321; (NF stage 29 and 30, RNA in situ) PMID:26327321
- prom1.L: (NF stage 1 to 66, RNA in situ) PMID:21655362
- tent5a.L: (NF stage 40, RNA in situ) PMID:30291163; (NF stage 28, RNA in situ) PMID:30291163; 1 more
- appl2.L: (NF stage 35 and 36, RNA in situ) PMID:20568240; (NF stage 32, RNA in situ) PMID:20568240
- hace1.L: (NF stage 28 to 42, RNA in situ) PMID:27653971
- hdac3.S (histone deacetylase 3 S homeolog): (NF stage 26 to 32, RNA in situ) PMID:28634230
- sqstm1.L: (NF stage 28, RNA in situ) PMID:26754771
- pax2.L (paired box 2 L homeolog): (NF stage 33 and 34, RNA in situ) PMID:19703558; (NF stage 33 and 34, RNA in situ) PMID:25886149; 30 more
- elf1.L: (NF stage 37 and 38, RNA in situ) PMID:21069826
- foxi3.2.S: (NF stage 33 and 34, RNA in situ) PMID:15744668
- stat5b.S (signal transducer and activator of transcription 5B S homeolog): (NF stage 28, RNA in situ) PMID:11472851; (NF stage 37 and 38, RNA in situ) PMID:11472851; 1 more
- olfm1.S: (NF stage 33 and 34, RNA in situ) PMID:11784068; (NF stage 35 and 36, RNA in situ) PMID:11784068; 3 more
- slc43a2.L: (NF stage 24, RNA in situ) PMID:21069826; (NF stage 37 and 38, RNA in situ) PMID:21069826
- dyrk1a.2.L: (NF stage 26 to 32, RNA in situ) PMID:28634230
- svop.L: (NF stage 42, RNA in situ) PMID:16217738
- vxn.L: (NF stage 25 to 27, RNA in situ) PMID:29518376; (NF stage 33 and 34, RNA in situ) PMID:29518376; 2 more
- pard6b.S (par-6 family cell polarity regulator beta S homeolog): (NF stage 13 to 21, RNA in situ) PMID:10704862; (NF stage 28, RNA in situ) PMID:10704862
- gja1.L: (NF stage 32, RNA in situ) PMID:11578879; (NF stage 25, RNA in situ) PMID:11578879; 2 more
- nasp.S: (NF stage 29 and 30, RNA in situ) PMID:15614765; (NF stage 18, RNA in situ) PMID:15614765
- glis2.S: (NF stage 13 to 32, RNA in situ) PMID:11262234; (NF stage 26, RNA in situ) PMID:16112102
- pdcd4.L: (NF stage 26 to 32, RNA in situ) PMID:28634230
- rbp4l.L: (NF stage 31 to 35/36, RNA in situ) PMID:22826267
- zfand3.S: (NF stage 29 and 30, RNA in situ) PMID:20503379
- prmt5.L (protein arginine methyltransferase 5 L homeolog): (NF stage 26 to 32, RNA in situ) PMID:28634230
- fam168b.L: (NF stage 33 and 34, RNA in situ) PMID:29158442
- smarcal1.L: (NF stage 28, RNA in situ) PMID:14729263; (NF stage 28 to 35/36, RNA in situ) PMID:14729263
- ncor2.S: (NF stage 32, RNA in situ) PMID:16500640
- bmpr1b.L: (NF stage 16, RNA in situ) PMID:28584091; (NF stage 33 and 34 to 35/36, RNA in situ) PMID:25156440; 2 more
- ptf1a.L: (NF stage 41, RNA in situ) PMID:16751182; (NF stage 35 and 36 to 40, RNA in situ) PMID:28863786; 13 more
- sox13.S: (NF stage 32 to 35/36, RNA in situ) PMID:20308572
- per1.L: (NF stage 27 to 28, RNA in situ) PMID:18716681; (NF stage 37 and 38, RNA in situ) PMID:18716681; 1 more
- tal1.S: (NF stage 26 to 27, RNA in situ) PMID:23637333
- prdm13.L: (NF stage 33 and 34 to 42, RNA in situ) PMID:28863786; (NF stage 35 and 36 to 40, RNA in situ) PMID:28863786; 10 more
- slit1.S: (NF stage 29 and 30, RNA in situ) PMID:19961927; (NF stage 37 and 38, RNA in situ) PMID:15975939; 2 more
- btbd6.L: (NF stage 23, RNA in situ) PMID:18855900; (NF stage 28, RNA in situ) PMID:18855900; 5 more
- nos1.S: (NF stage 47, RNA in situ) PMID:11698593
- nrxn2.L: (NF stage 32, RNA in situ) PMID:16323076
- parn.L: (NF stage 32, RNA in situ) PMID:28096217
- msx1.L: (NF stage 32 to 33/34, RNA in situ) PMID:15223346; (NF stage 29 and 30, RNA in situ) PMID:12967562; 8 more
- ssr3.S: (NF stage 33 and 34, RNA in situ) PMID:15968585; (NF stage 28, RNA in situ) PMID:15968585
- sfxn1.L: (NF stage 28 to 37/38, RNA in situ) PMID:20737508
- cbfb.S: (NF stage 20 to 29/30, RNA in situ) PMID:23637333
- ranbp1.S: (NF stage 29 and 30, RNA in situ) PMID:10906471; (NF stage 28, RNA in situ) PMID:10906471
- sh3bgrl.L: (NF stage 20 to 40, RNA in situ) PMID:26116879
- alcam.L: (NF stage 42, RNA in situ) PMID:28427856; (NF stage 21, RNA in situ) PMID:18598690; 5 more
- zmym2.L (zinc finger MYM-type containing 2 L homeolog): (NF stage 20 to 21, RNA in situ) PMID:21089078; (NF stage 32, RNA in situ) PMID:22196400
- hoxb1.L: (NF stage 28, RNA in situ) PMID:7813770; (NF stage 25, RNA in situ) PMID:7813770
- hey1.S: (NF stage 25, RNA in situ) PMID:25446030; (NF stage 32 to 35/36, RNA in situ) PMID:12454931; 1 more
- cdh4.S: (NF stage 35 and 36 to 40, RNA in situ) PMID:8652409; (NF stage 35 and 36, RNA in situ) PMID:8652409
- unc5b.L: (NF stage 32 to 40, RNA in situ) PMID:12351179; (NF stage 26, RNA in situ) PMID:12351179; 3 more
- foxn2.S: (NF stage 35 and 36, RNA in situ) PMID:16525939; (NF stage 33 and 34, RNA in situ) PMID:16525939; 2 more
- nr2e1.S: (NF stage 33 and 34, RNA in situ) PMID:17486544; (NF stage 15, RNA in situ) PMID:12944429; 3 more
- limk1.L: (NF stage 33 and 34, RNA in situ) PMID:19361494; (NF stage 29 and 30, RNA in situ) PMID:19361494; 2 more
- slc2a3.L: (unspecified stage, RNA in situ) PMID:18492243
- syne2.L: (NF stage 29 and 30, RNA in situ) PMID:28663132
- lhx9.S: (NF stage 18, RNA in situ) PMID:19161224; (NF stage 35 and 36, RNA in situ) PMID:26811386; 9 more
- nkx2-1.L: (NF stage 35 and 36, RNA in situ) PMID:22791896; (NF stage 35 and 36, RNA in situ) PMID:30352852; 7 more
- myc.L: (NF stage 35 and 36, RNA in situ) PMID:18469221; (NF stage 22, RNA in situ) PMID:18469221; 1 more
- fbxw7.L: (NF stage 26 to 27, RNA in situ) PMID:20047651; (NF stage 29 and 30, RNA in situ) PMID:26327321; 2 more
- fzd4.S: (NF stage 32, RNA in situ) PMID:16236168; (NF stage 33 and 34 to 35/36, RNA in situ) PMID:25156440
- kcnip1.L: (NF stage 1 to 35/36, RNA in situ) PMID:25499267
- bmpr2.S: (NF stage 35 and 36, RNA in situ) PMID:17294367; (NF stage 35 and 36, RNA in situ) PMID:25156440; 3 more
- en2.L (engrailed homeobox 2 L homeolog): (NF stage 35 and 36 to 37/38, RNA in situ) PMID:11731236; (NF stage 35 and 36, RNA in situ) PMID:29672592; 1 more
- akt2.L: (NF stage 26 to 32, RNA in situ) PMID:28634230; (NF stage 35 and 36, RNA in situ) PMID:20568240
- plxna1.L: (NF stage 28, RNA in situ) PMID:20946874
- hhip.L (hedgehog interacting protein L homeolog): (NF stage 33 and 34, RNA in situ) PMID:15617676
- crybb1.S: (NF stage 28, RNA in situ) PMID:16406325; (NF stage 27, RNA in situ) PMID:22826267; 3 more
- fbxo9.L: (NF stage 29 and 30, RNA in situ) PMID:26327321
- evx1.L: (NF stage 15 to 29/30, RNA in situ) PMID:9533951; (NF stage 29 and 30, RNA in situ) PMID:9533951
- opn4.L: (NF stage 42, RNA in situ) PMID:24521229
- hnrnpa1.S: (NF stage 32, RNA in situ) PMID:18521943; (NF stage 20, RNA in situ) PMID:18521943
- igf2bp3.L (insulin like growth factor 2 mRNA binding protein 3 L homeolog): (NF stage 26, RNA in situ) PMID:10525193; (NF stage 27, RNA in situ) PMID:10525192; 3 more
- kdm6a.S: (NF stage 42, RNA in situ) PMID:22562205
- ltbp1.S: (NF stage 35 and 36, RNA in situ) PMID:12142025
- angptl4.L: (NF stage 28, RNA in situ) PMID:29017031; (NF stage 29 and 30, RNA in situ) PMID:29017031
- lhx8.L: (NF stage 40, RNA in situ) PMID:12204256
- smarce1.L: (NF stage 24, RNA in situ) PMID:12128220; (NF stage 29 and 30, RNA in situ) PMID:12128220
- tbx6.L: (NF stage 28, RNA in situ) PMID:22954963
- pou2f1.S: (NF stage 20 to 28, RNA in situ) PMID:7542467; (NF stage 41, RNA in situ) PMID:7542467; 7 more
- ruvbl1.S (RuvB like AAA ATPase 1 S homeolog): (NF stage 26, RNA in situ) PMID:10842076
- aldh1a3.L: (NF stage 33 and 34, RNA in situ) PMID:20969978; (NF stage 32, RNA in situ) PMID:24478172; 2 more
- pcsk7.L: (NF stage 35 and 36, RNA in situ) PMID:22761776; (NF stage 26, RNA in situ) PMID:22761776; 1 more
- armc1.L: (NF stage 41 to 42, RNA in situ) PMID:14516665
- synj2bp.L: (NF stage 28 to 35/36, RNA in situ) PMID:15606486; (NF stage 28, RNA in situ) PMID:15606486
- sema3d.S: (NF stage 23 to 27, RNA in situ) PMID:18985750; (NF stage 28 to 32, RNA in situ) PMID:18985750
- mkln1.L: (NF stage 33 and 34, RNA in situ) PMID:35543155
- gabra2.S: (NF stage 40, RNA in situ) PMID:21384470; (NF stage 35 and 36, RNA in situ) PMID:21384470
- lef1.L: (NF stage 22, RNA in situ) PMID:9739131; (NF stage 31, RNA in situ) PMID:9739131
- utp15.L: (NF stage 22, RNA in situ) PMID:16281171
- nefl.L: (NF stage 66, RNA in situ) PMID:12724842; (NF stage 66, RNA in situ) PMID:8989651
- mnt.L (MAX network transcriptional repressor L homeolog): (NF stage 19 to 23, RNA in situ) PMID:15973701; (NF stage 27, RNA in situ) PMID:15973701
- tab3.L: (NF stage 35 and 36, RNA in situ) PMID:12403722
- bmp4.L: (NF stage 24 to 26, RNA in situ) PMID:28584091; (NF stage 23, RNA in situ) PMID:16319115; 23 more
- gnaq.L: (NF stage 35 and 36, RNA in situ) PMID:29530879
- hck.L: (NF stage 28 to 31, RNA in situ) PMID:19123139; (NF stage 28, RNA in situ) PMID:19123139
- ccdc50.L: (NF stage 28, RNA in situ) PMID:15254896; (NF stage 24, RNA in situ) PMID:15254896
- ccnb1.S: (NF stage 35 and 36, RNA in situ) PMID:12711547; (NF stage 20, RNA in situ) PMID:12711547; 6 more
- denr.L: (NF stage 35 and 36 to 37/38, RNA in situ) PMID:24155242; (NF stage 32, RNA in situ) PMID:24155242; 1 more
- kif13b.L: (NF stage 20, RNA in situ) PMID:21029731; (NF stage 28, RNA in situ) PMID:21029731
- arid1a.S: (NF stage 26 to 32, RNA in situ) PMID:28634230
- cacna1c.S: (NF stage 40, RNA in situ) PMID:19795515; (NF stage 33 and 34 to 35/36, RNA in situ) PMID:19795515; 1 more
- sncb.L (synuclein beta L homeolog): (NF stage 28, RNA in situ) PMID:21761485; (NF stage 35 and 36, RNA in situ) PMID:21761485; 1 more
- rfx2.S: (NF stage 26, RNA in situ) PMID:22227339; (NF stage 28, RNA in situ) PMID:22227339
- sag.L: (adult frog stage, RNA in situ) PMID:10336455
- myc.S: (NF stage 28, RNA in situ) PMID:10373021; (NF stage 41, RNA in situ) PMID:24449845; 4 more
- ncam1.S: (NF stage 32, RNA in situ) PMID:15464588; (NF stage 19 to 22, RNA in situ) PMID:10545244; 11 more
- xpo1.S: (NF stage 26 to 32, RNA in situ) PMID:28634230
- sema4g.S: (NF stage 28 to 32, RNA in situ) PMID:18985750; (NF stage 23 to 27, RNA in situ) PMID:18985750; 2 more
- mab21l3.S: (NF stage 20 to 24, RNA in situ) PMID:21069826; (NF stage 35 and 36, RNA in situ) PMID:21069826
- hoxb4.S: (NF stage 31 to 32, RNA in situ) PMID:7813770
- pgam1.L (phosphoglycerate mutase 1 L homeolog): (NF stage 33 and 34, RNA in situ) PMID:29158442
- prdm1.L: (NF stage 22 to 40, RNA in situ) PMID:30157169
- ventx2.L: (NF stage 31 to 32, RNA in situ) PMID:8626010; (NF stage 33 and 34, RNA in situ) PMID:8626010; 4 more
- flot1.S: (NF stage 33 and 34, RNA in situ) PMID:15517583
- pdx1.S: (NF stage 37 and 38, RNA in situ) PMID:33098302
- mid1.L: (NF stage 37 and 38, RNA in situ) PMID:27555585; (NF stage 33 and 34, RNA in situ) PMID:27555585; 5 more
- atp1b1.S: (NF stage 33 and 34 to 35/36, RNA in situ) PMID:25446030; (NF stage 32, RNA in situ) PMID:22832275
- arid3a.L: (NF stage 31, RNA in situ) PMID:30616715
- crygdl.30.L: (NF stage 35 and 36, RNA in situ) PMID:16456849; (NF stage 32, RNA in situ) PMID:19681139; 3 more
- pfdn6.S (prefoldin subunit 6 S homeolog): (NF stage 33 and 34 to 35/36, RNA in situ) PMID:26009237; (NF stage 27 to 29/30, RNA in situ) PMID:26009237; 2 more
- cbx5.L: (NF stage 18 to 24, RNA in situ) PMID:30311321; (NF stage 32, RNA in situ) PMID:30311321; 2 more
- dio3.L: (NF stage 45, RNA in situ) PMID:29641587; (NF stage 48, RNA in situ) PMID:29641587; 1 more
- fgfr3.L: (NF stage 33 and 34, RNA in situ) PMID:20044036; (NF stage 23, RNA in situ) PMID:20044036; 4 more
- paxbp1.S: (NF stage 31, RNA in situ) PMID:19681139
- adam19.S: (NF stage 22 to 44, RNA in situ) PMID:19027850
- ankef1.L: (NF stage 28, RNA in situ) PMID:17475493
- ventx2.S: (NF stage 35 and 36, RNA in situ) PMID:10330491
- fgf3.S: (NF stage 28, RNA in situ) PMID:20206618
- phf1.L: (NF stage 33 and 34, RNA in situ) PMID:10545244; (NF stage 26, RNA in situ) PMID:10545244; 1 more
- rps17.S: (NF stage 28, RNA in situ) PMID:15977180
- elk4.S: (NF stage 35 and 36, RNA in situ) PMID:11731264
- tsc22d1.L: (NF stage 24, RNA in situ) PMID:15610143; (NF stage 32, RNA in situ) PMID:15610143
- tfap2e.L: (NF stage 35 and 36, RNA in situ) PMID:24616412
- slc2a1.L: (NF stage 20, RNA in situ) PMID:17486538; (NF stage 29 and 30, RNA in situ) PMID:17486538
- ywhaz.L: (NF stage 35 and 36 to 45, RNA in situ) PMID:9197545
- ep300.L: (NF stage 32, RNA in situ) PMID:9838038; (NF stage 32 to 35/36, RNA in situ) PMID:9838038; 1 more
- smarca5.L: (NF stage 33 and 34, RNA in situ) PMID:16169710; (NF stage 28, RNA in situ) PMID:16169710; 4 more
- dact1.S: (NF stage 26, RNA in situ) PMID:16219036
- ogt.L: (NF stage 26 to 32, RNA in situ) PMID:28634230
- gabrg3.S: (NF stage 29 and 30 to 31, RNA in situ) PMID:21384470; (NF stage 33 and 34 to 35/36, RNA in situ) PMID:21384470
- aldh1a2.L: (NF stage 28, RNA in situ) PMID:20969978; (NF stage 22, RNA in situ) PMID:19141675; 15 more
- pmp22.L: (NF stage 40, RNA in situ) PMID:25616247; (NF stage 35 and 36, RNA in situ) PMID:25616247
- sipa1l3.L: (NF stage 35 and 36, RNA in situ) PMID:27993984; (NF stage 29 and 30, RNA in situ) PMID:27993984; 2 more
- ank1.S: (NF stage 16 to 22, RNA in situ) PMID:30157169
- cdh6.L: (NF stage 33 and 34, RNA in situ) PMID:17034995; (NF stage 32, RNA in situ) PMID:11025223; 1 more
- larp6.L: (NF stage 25, RNA in situ) PMID:28344782; (NF stage 29 and 30, RNA in situ) PMID:28344782
- ndrg1.L: (NF stage 28 to 39, RNA in situ) PMID:12915320
- fbxo33.L: (NF stage 26, RNA in situ) PMID:26327321
- ttyh3.S: (NF stage 25 to 26, RNA in situ) PMID:25541457; (NF stage 22 to 23, RNA in situ) PMID:25541457; 4 more
- atp5if1.L: (NF stage 37 and 38, RNA in situ) PMID:12204251
- lrrc1.L (leucine rich repeat containing 1 L homeolog): (NF stage 20, RNA in situ) PMID:16281171
- tbx3.L: (NF stage 23, RNA in situ) PMID:24319661; (NF stage 15, RNA in situ) PMID:24319661; 17 more
- wnt5b.S: (NF stage 37 and 38, RNA in situ) PMID:15254896; (NF stage 47 to 51, RNA in situ) PMID:15254896
- rdh10.L: (NF stage 33 and 34, RNA in situ) PMID:29217200; (NF stage 33 and 34, RNA in situ) PMID:27320915; 3 more
- skida1.S: (NF stage 24 to 28, RNA in situ) PMID:16169285
- dazap2.S: (NF stage 32, RNA in situ) PMID:19555680
- ctsb.S: (NF stage 28, RNA in situ) PMID:15977180
- dvl1.L (dishevelled segment polarity protein 1 L homeolog): (NF stage 29 and 30, RNA in situ) PMID:19618470; (NF stage 23, RNA in situ) PMID:19618470; 1 more
- prdx1.L: (NF stage 16, RNA in situ) PMID:28827763; (NF stage 33 and 34, RNA in situ) PMID:28827763; 1 more
- prmt1.L (protein arginine methyltransferase 1 L homeolog): (NF stage 26, RNA in situ) PMID:16214893; (NF stage 20, RNA in situ) PMID:16214893
- eya1.L: (NF stage 13 to 14, RNA in situ) PMID:15223346
- prkcsh.L: (NF stage 28 to 35/36, RNA in situ) PMID:26671672; (NF stage 23, RNA in situ) PMID:26671672; 1 more
- elavl4.L: (NF stage 32, RNA in situ) PMID:21425088; (NF stage 40, RNA in situ) PMID:10473128; 1 more
- smurf2.S: (NF stage 22 to 35/36, RNA in situ) PMID:22674516; (NF stage 26, RNA in situ) PMID:23475958
- enc1.2.L: (NF stage 24 to 32, RNA in situ) PMID:12972004
- abr.S: (NF stage 29 and 30, RNA in situ) PMID:15763213
- ezh2.L: (NF stage 18, RNA in situ) PMID:25617436; (NF stage 26, RNA in situ) PMID:19877271; 8 more
- acvr2b.L: (NF stage 21, RNA in situ) PMID:1384808
- sox11.L: (NF stage 26 to 28, RNA in situ) PMID:30311321; (NF stage 26 to 28, RNA in situ) PMID:25286121; 11 more
- eif4g1.S: (NF stage 26 to 32, RNA in situ) PMID:28634230
- gatm.L (glycine amidinotransferase (L-arginine:glycine amidinotransferase) L homeolog): (NF stage 35 and 36, RNA in situ) PMID:19598125
- zbtb11.S: (NF stage 19 to 32, RNA in situ) PMID:12112470; (NF stage 27, RNA in situ) PMID:12112470
- axin2l.S (axin 2 like S homeolog): (NF stage 33 and 34 to 35/36, RNA in situ) PMID:25156440
- hnrnpk.S (heterogeneous nuclear ribonucleoprotein K S homeolog): (NF stage 22, RNA in situ) PMID:18725517; (NF stage 37 and 38, RNA in situ) PMID:18725517; 1 more
- otx2.L: (NF stage 27 to 28, RNA in situ) PMID:25343614; (NF stage 22 to 44, RNA in situ) PMID:12952901; 29 more
- ralgds.L: (NF stage 32, RNA in situ) PMID:22196400
- dleu7.L: (NF stage 28, RNA in situ) PMID:22939871; (NF stage 23, RNA in situ) PMID:22939871
- tmem69.L: (NF stage 35 and 36, RNA in situ) PMID:21069826
- bambi.L: (NF stage 28, RNA in situ) PMID:21633009; (NF stage 29 and 30, RNA in situ) PMID:9831640
- rad21.L: (NF stage 39, RNA in situ) PMID:31173765
- celf2.L: (NF stage 29 and 30, RNA in situ) PMID:19757395; (NF stage 35 and 36, RNA in situ) PMID:19757395
- rdh16.L: (NF stage 27 to 35/36, RNA in situ) PMID:22826267
- zbtb26.L: (NF stage 32 to 37/38, RNA in situ) PMID:34946811; (NF stage 37 and 38, RNA in situ) PMID:34946811; 1 more
- lrig3.S: (NF stage 28, RNA in situ) PMID:18287203; (NF stage 24 to 32, RNA in situ) PMID:18287203
- hmgn2.L: (NF stage 28, RNA in situ) PMID:18687117; (NF stage 28, RNA in situ) PMID:15977180; 1 more
- gins3.L: (NF stage 26, RNA in situ) PMID:15533822
- fgfrl1.L (fibroblast growth factor receptor like 1 L homeolog): (NF stage 33 and 34, RNA in situ) PMID:15254904; (NF stage 22, RNA in situ) PMID:15254904; 1 more
- elavl3.L: (NF stage 33 and 34, RNA in situ) PMID:19736324; (NF stage 41 to 42, RNA in situ) PMID:16112102
- arpp19.S: (NF stage 29 and 30, RNA in situ) PMID:15763213
- lmo4.2.L (LIM domain only 4, gene 2 L homeolog): (NF stage 33 and 34, RNA in situ) PMID:19681139
- notch2.S: (NF stage 14 to 24, RNA in situ) PMID:18057103; (NF stage 28, RNA in situ) PMID:19253409
- amer2.S: (NF stage 35 and 36, RNA in situ) PMID:22128170
- smarca4.S: (NF stage 28, RNA in situ) PMID:16024661; (NF stage 25 to 33/34, RNA in situ) PMID:15576411; 1 more
- bmp2.S: (NF stage 28, RNA in situ) PMID:8541221; (NF stage 33 and 34 to 35/36, RNA in situ) PMID:25156440; 4 more
- chd7.L: (NF stage 28 to 35/36, RNA in situ) PMID:14729263; (NF stage 28, RNA in situ) PMID:14729263
- gna13.S (guanine nucleotide binding protein (G protein), alpha 13 S homeolog): (NF stage 35 and 36, RNA in situ) PMID:29530879
- ern1.S: (NF stage 26, RNA in situ) PMID:18191552; (NF stage 31, RNA in situ) PMID:18191552
- etv1.S: (NF stage 20, RNA in situ) PMID:24219979; (NF stage 22, RNA in situ) PMID:10096064; 9 more
- lamb1.S: (NF stage 32, RNA in situ) PMID:21526205
- entpd7.L: (NF stage 26, RNA in situ) PMID:16380227
- aadat.S (aminoadipate aminotransferase S homeolog): (NF stage 33 and 34, RNA in situ) PMID:15893974
- bmal1.S: (NF stage 28, RNA in situ) PMID:18716681; (NF stage 32, RNA in situ) PMID:18716681; 1 more
- fkbp1a.L: (NF stage 31, RNA in situ) PMID:9344875; (NF stage 28, RNA in situ) PMID:9344875
- letm1.L (leucine zipper-EF-hand containing transmembrane protein 1 L homeolog): (NF stage 35 and 36, RNA in situ) PMID:31031646
- ptbp3.S: (NF stage 20, RNA in situ) PMID:23124965; (NF stage 33 and 34, RNA in situ) PMID:23124965; 1 more
- fxr1.S: (NF stage 10 to 44, RNA in situ) PMID:15465491
- gmnn.S: (NF stage 28, RNA in situ) PMID:16024661
- calb2.S: (NF stage 41, RNA in situ) PMID:19688031
- cfd.L: (NF stage 37 and 38, RNA in situ) PMID:21069823
- gnpat.S: (NF stage 19, RNA in situ) PMID:22564474; (NF stage 20 to 22, RNA in situ) PMID:22564474; 3 more
- dnaja4.2.S: (NF stage 24 to 33/34, RNA in situ) PMID:25403746
- snrnp27.S: (NF stage 28, RNA in situ) PMID:15977180
- mnx1.L (motor neuron and pancreas homeobox 1 L homeolog): (NF stage 13 to 37/38, RNA in situ) PMID:9242418
- ttyh2.S: (NF stage 33 and 34 to 35/36, RNA in situ) PMID:25541457; (NF stage 35 and 36 to 37/38, RNA in situ) PMID:25541457
- dnaaf5.L: (NF stage 35 and 36, RNA in situ) PMID:15254896; (NF stage 41 to 51, RNA in situ) PMID:15254896; 1 more
- h3-3b.S: (NF stage 29 and 30, RNA in situ) PMID:23318639; (NF stage 28, RNA in situ) PMID:22813747
- htra1.L: (NF stage 26, RNA in situ) PMID:38634469
- numbl.L: (NF stage 11 to 29/30, RNA in situ) PMID:24125469
- st13.S: (NF stage 26 to 32, RNA in situ) PMID:28634230
- vim.L: (NF stage 51 to 52, RNA in situ) PMID:26996101; (NF stage 50, RNA in situ) PMID:26996101
- kdm1a.L: (NF stage 26 to 32, RNA in situ) PMID:28634230
- bcl9.L (BCL9 transcription coactivator L homeolog): (NF stage 26 to 32, RNA in situ) PMID:28634230
- sema6a.S: (NF stage 28 to 32, RNA in situ) PMID:18985750; (NF stage 23 to 27, RNA in situ) PMID:18985750; 1 more
- mbd3.S: (NF stage 19, RNA in situ) PMID:15063177; (NF stage 33 and 34, RNA in situ) PMID:15063177; 1 more
- gpam.S: (NF stage 37 and 38, RNA in situ) PMID:22564474; (NF stage 32, RNA in situ) PMID:22564474; 8 more
- pou3f1.L: (NF stage 39, RNA in situ) PMID:29877572; (NF stage 23, RNA in situ) PMID:29877572; 2 more
- senp1.L: (NF stage 31, RNA in situ) PMID:15298680; (NF stage 41, RNA in situ) PMID:15298680
- dse.L: (NF stage 27, RNA in situ) PMID:29370293
- atp6ap1.L: (NF stage 29 and 30, RNA in situ) PMID:19946730
- foxn4.S: (NF stage 33 and 34, RNA in situ) PMID:16525939; (NF stage 31, RNA in situ) PMID:17110173; 4 more
- tob2.L: (NF stage 32, RNA in situ) PMID:28096217
- mfge8.L: (NF stage 66, RNA in situ) PMID:26240339; (NF stage 62, RNA in situ) PMID:26240339
- hes5.5.S: (NF stage 13 to 29/30, RNA in situ) PMID:9831640
- tbxt.S: (NF stage 33 and 34, RNA in situ) PMID:22285814
- fam50a.L (family with sequence similarity 50 member A L homeolog): (NF stage 41, RNA in situ) PMID:30311321; (NF stage 22, RNA in situ) PMID:30311321; 4 more
- ubc.L: (NF stage 32, RNA in situ) PMID:21084603
- pphln1.L: (NF stage 33 and 34, RNA in situ) PMID:29158442
- pitx3.L: (NF stage 33 and 34, RNA in situ) PMID:22826267; (NF stage 33 and 34, RNA in situ) PMID:11287205; 11 more
- sncg.S: (NF stage 35 and 36, RNA in situ) PMID:18287203; (NF stage 35 and 36, RNA in situ) PMID:21761485; 2 more
- bnip3.L (BCL2/adenovirus E1B 19kDa interacting protein 3 L homeolog): (NF stage 18, RNA in situ) PMID:30311321; (NF stage 41, RNA in situ) PMID:30311321; 2 more
- rtn2.L: (NF stage 19, RNA in situ) PMID:15765506; (NF stage 25, RNA in situ) PMID:15765506
- fzd3.L: (NF stage 23, RNA in situ) PMID:28427856; (NF stage 28, RNA in situ) PMID:28427856; 1 more
- ddx21.S: (NF stage 29 and 30, RNA in situ) PMID:15763213
- mef2d.S: (NF stage 32, RNA in situ) PMID:19389348
- inka1.S: (NF stage 32, RNA in situ) PMID:17314132
- celsr2.L: (NF stage 26, RNA in situ) PMID:12755329
- phb1.L: (NF stage 28, RNA in situ) PMID:21062864; (NF stage 23, RNA in situ) PMID:21062864
- col18a1.L: (NF stage 20, RNA in situ) PMID:12175494; (NF stage 29 and 30, RNA in situ) PMID:12175494
- adam10.S: (NF stage 32, RNA in situ) PMID:17670992
- kif11.L: (NF stage 24, RNA in situ) PMID:24357413
- prickle1.S: (NF stage 35 and 36, RNA in situ) PMID:22028899; (NF stage 32, RNA in situ) PMID:12128221
- lmo1.L: (NF stage 25, RNA in situ) PMID:10603358
- hmgn1.L: (NF stage 14, RNA in situ) PMID:18687117; (NF stage 28, RNA in situ) PMID:18687117
- pitx1.L: (NF stage 26 to 32, RNA in situ) PMID:11520678; (NF stage 45 to 66, RNA in situ) PMID:11520678; 9 more
- apoc1.L: (NF stage 27 to 33/34, RNA in situ) PMID:29346450; (NF stage 33 and 34, RNA in situ) PMID:29346450; 1 more
- irx2.L: (NF stage 35 and 36, RNA in situ) PMID:17875669
- slc9a1.S: (NF stage 29 and 30, RNA in situ) PMID:18492243
- six2.L: (NF stage 39, RNA in situ) PMID:11231090; (NF stage 35 and 36, RNA in situ) PMID:11231090; 1 more
- foxo4.L: (NF stage 35 and 36, RNA in situ) PMID:19895805; (NF stage 29 and 30, RNA in situ) PMID:19895805; 1 more
- cacna1a.S: (NF stage 24 to 26, RNA in situ) PMID:19795515; (NF stage 33 and 34 to 35/36, RNA in situ) PMID:19795515; 2 more
- dact1.L: (NF stage 41, RNA in situ) PMID:11970895
- pcna.S: (NF stage 20, RNA in situ) PMID:15533822; (NF stage 25 to 26, RNA in situ) PMID:25496965; 6 more
- fubp1.L: (NF stage 24 to 27, RNA in situ) PMID:16527256; (NF stage 33 and 34, RNA in situ) PMID:12403722
- top1.L: (NF stage 26 to 32, RNA in situ) PMID:28634230
- epha4.S (EPH receptor A4 S homeolog): (NF stage 21 to 24, RNA in situ) PMID:9259557; (NF stage 19 to 29/30, RNA in situ) PMID:9259557; 1 more
- pkm.L: (NF stage 26 to 32, RNA in situ) PMID:28634230
- ran.S: (NF stage 27, RNA in situ) PMID:10906471; (NF stage 29 and 30, RNA in situ) PMID:10906471; 1 more
- eif5b.L: (NF stage 32, RNA in situ) PMID:21069826; (NF stage 20 to 25, RNA in situ) PMID:21069826; 2 more
- insm1.L: (NF stage 24, RNA in situ) PMID:18627098; (NF stage 45, RNA in situ) PMID:27670931; 1 more
- setd1a.S: (NF stage 26 to 32, RNA in situ) PMID:28634230
- nrp1.L: (NF stage 29 and 30, RNA in situ) PMID:11836786; (NF stage 29 and 30, RNA in situ) PMID:7671801; 20 more
- smad10.S: (NF stage 31, RNA in situ) PMID:10207044
- prdx2.L: (NF stage 27 to 28, RNA in situ) PMID:21920462; (NF stage 18 to 20, RNA in situ) PMID:21920462; 3 more
